Organism: Homo sapiens
Source: ChEA3 tissue library, all tissues
Content: genes co-expressed with the factor in samples of this tissue

Co-expressed genes (300):
COL27A1, SPATS2L, OSMR, EPHA2, RRBP1, ITGA3, FOSL1, ITGA2, PYGB, SYNJ2, FLNB, CCDC9B, ERRFI1, TNFRSF21, LRP5, RAB11FIP5, ACTN4, NOMO1, KIF1C, SERPINA3, OAF, MYOF, LGALS3BP, MPRIP, HLF,
LTBR, PTPRK, ITPR3, CD151, IGFBP1, ITIH2, FKBP10, MSMP, PLCD3, SEMA4G, AGT, EPN1, MOCOS, SLC39A14, COL13A1, BPIFB2, NHERF2, LAMB1, SMTN, NOMO2, EPS8L2, CAPN2, PLOD3, PXN, CARD10,
LAMB2, SHB, CDC42EP1, CEP170B, RGP1, PLOD2, NIBAN2, WWTR1, SEC23A, LTBP3, SMAD3, CDC42BPB, BCL2L2, ARMC10, ADGRG6, PTPRM, PLOD1, SLC12A4, AHSG, CDCP1, PRNP, CFI, SH3PXD2A, MELTF, KIFC3,
FNDC3B, ITIH3, TGM2, NR0B2, CHPF, BCAR3, EHBP1, SERPIND1, IGFBP4, AGFG2, SYDE1, TINAGL1, TRAM2, ARHGAP29, MICAL3, MATN3, THSD4, ABCC2, NT5E, INF2, SAMD4B, KCNMA1, SPTBN1, ASPH, APOH,
SERINC2, TMEM184B, TRNP1, POFUT1, NFIC, NID1, NGEF, NRP1, SLC39A7, HNF4A, ABCC3, F5, SIPA1L3, MAST2, SNORC, SPATA20, SH3BP4, APOB, S100A16, RP11-903H12.5, KIAA1671, MYO1C, ASGR1, BCAR1, EXT1,
ATRN, PPFIBP1, HIPK2, HDLBP, BCL9L, C3, RGS11, SERPINF2, PVR, F2RL1, AJUBA, PARVA, TM9SF4, FOXP4, LMNA, GIPC1, SERPINA1, DHRS2, TF, TM4SF1, NFE2L1, NR1D1, LAMA5, BACE2, DAB2IP,
SH3RF2, MTUS1, MXRA7, CEACAM1, PPP1R13L, PTPN14, TMEM181, FHL2, MGAT4B, SHC1, SERPINE2, ASGR2, MAP4, TGFBR2, TNFRSF12A, CKAP4, ERBB3, FITM2, MICAL2, PLEC, APP, ACTN1, MST1P2, CREB3L2, DOCK6,
PIGZ, NAV2, CCN1, F2, C5, PPARD, PEG3, ALDH1A3, TOM1L2, A2M, WNK4, SERPINA5, FBLIM1, DUSP9, ATP1A1, FOXA2, B3GNT3, SHANK2, SNX33, ITGB1, TRIB3, LMO7, EVA1A, TEAD1, RAI1,
CAMK2N1, TRIOBP, ZC3H7B, ENTPD6, IRS1, ARHGEF12, ATP2A2, FZD8, CRIM1, AC005077.14, GPC3, GNG12, C2, AMBP, RTKN, PDIA5, RNF128, GNA11, CTNND1, KANK2, SELENON, TNS2, CHST3, DNMBP, RELN,
EVC, ARPIN, MLXIPL, STX1A, ATN1, MST1R, FAM114A1, GPC1, CP, PLD1, C4A, LDLR, AC090094.1, MALL, MTSS2, FGFRL1, SERPINA11, CD59, SMARCA1, TMEM45B, SPRY4, CRLF1, SH3D19, PDE8A, TRIO,
PEX26, FKBP9, EPB41L1, OR6W1P, SCARB1, LLNLF-173C4.1, NOTUM, KIAA1549L, FMNL2, SERPINA7, FILIP1L, KCNC4, MET, FGL1, RHBDF1, RBMS2, CNOT12, ETV4, NKD1, DSP, RP11-126O22.1, MYRF, GDF15, HSPG2, MBNL2,
DVL1, HAS3, H6PD, WFS1, SEMA3B, PHLDB1, TRIM8, YAP1, TBC1D8, PLEKHG5, FBXO31, FDCSP, PTTG1IP, ARHGAP35, ECE1, ZBTB45P2, FN1, SERPINE1, LAMC1, MAP3K6, NRSN2, CYB5R3, NEDD9, ACSL4, MCFD2

Transcription factor: NPAS2 (neuronal PAS domain protein 2)
